# Flocculus, molecular layer

Organism: Mus musculus (genes given as human orthologs)
Source: Harmonizome dataset Allen Brain Atlas Adult Mouse Brain Tissue Gene Expression Profiles
Set type: tissue
Association: gene-tissue associations by differential expression of gene across tissues
Measurement: gene expression by in situ hybridization

High expression (1505):
ATN1, TAS2R40, SLC25A44, PATL1, STK32B, TMC5, OXGR1, SH3BP1, PTPRN2, GATA4, KCTD18, MORC2, FOSL1, PCBD2, SH2D4B, MUC6, PSORS1C2, AVEN, TAS2R14, ZNHIT6, CNOT9, SLC25A16, CYP4F12, PLA2G2D, RIMS1,
SPATC1, PIK3R3, RASGRP4, HOXD1, POLR1B, MED12, TMEM154, MUTYH, ZNF526, MS4A13, ME3, GOLGA1, SMC6, CXCR5, PROKR1, A4GNT, CYP20A1, YPEL2, CDC37, MICAL3, INPP5B, SERPINB9, AADACL4, CA7, LRRC26,
PGGT1B, MTUS1, CD28, PHLDB1, GPR132, SCN10A, KY, PLAG1, PBX2, FANCG, MREG, ZFP82, TSLIG3A, TSPAN9, TAS1R2, MARCHF4, SYNPO, SFRP5, TRPT1, ARAP3, C6orf136, PLA2G4D, ANAPC11, BCL6, DGKK,
TEX13A, ZC3H4, SPATA31G1, C15orf61, OR51B6, ACKR5, ZC3H12B, ABCA8, PEX10, ZHX2, FSD2, SSH2, COL4A6, GATA3, BOLA3, CNOT4, SOS1, ZER1, GPBAR1, HOXC5, FGF6, GDF2, MTMR9, NXNL1, RARG,
BLK, DAB2IP, SOX6, SPATA13, ARHGAP33, MYCT1, PCGF1, DPF2, GNPDA1, FARP1, KCNK18, LAG3, LMNB2, ZNF560, NARS2, HOXB9, USP24, ESRP1, RNF43, SFTPA1, RBPJ, SLC25A19, VSIG10, TMEM234, FAM117A,
ADCK2, SOS2, NCKAP5, TLE3, CHST14, ETV4, CD226, SERTAD2, XYLB, NABP2, ADGRF2P, MPPED2, TMEM100, SLC36A3, GALR3, RTL4, HEG1, COA4, ACY3, TOR3A, DMC1, SLC25A30, ADAMTS12, TREH, TBX19,
CCL13, BDKRB1, VWA5B1, AMER3, FGD2, OLR1, GFY, SMAGP, NRAS, ZNF317, MMS19, MZB1, ISY1-RAB43, NAGA, ING3, LOC728763, DRC5, C1orf116, WIPF1, WDSUB1, XKR8, RMND1, PDX1, SPC24, PODNL1,
GTF3C4, WFDC1, SCNN1A, LOC81691, SNX24, PIK3C2A, POLR2A, MYADM, CATSPER1, RPGRIP1, SON, DHDH, RAB19, PELP1, MAMDC2, RADIL, CYTL1, SLC12A7, PAG1, MESP2, PIPOX, LY6G6C, TBX3, GPR33, STXBP5L,
TGIF2, DENND10, TAS2R38, NFE2L3, PPP1R17, CYP4A22, RSBN1, AKT2, CDC42EP1, GSTM5, MYL1, ZNF717, ABCA6, IL2RB, RIMKLA, FOXD3, BOC, SH3GL1, ZCCHC8, GRXCR2, AUP1, BRD2, TAF6, CRTC2, HACL2,
ANKRD40, SH2D1B, ZNF598, SNAI2, PPP6R1, TTC28, SPMIP5, CHDH, AMBN, STAG1, ZIC2, LPAR2, RGS3, CEP15, CCDC171, MEX3A, LPP, BARHL2, ARHGEF12, MPV17L2, LRRC32, CCDC28B, CCDC83, DDX31, KLF5,
NFIC, ISX, PYCR1, ORC2, ICOS, ZBTB22, SHPRH, ZNF865, APAF1, P2RY13, EXOC7, SMC1B, TMEM225, FBXL9P, HIPK1, LHFPL1, CRYZ, NMNAT1, ST8SIA2, NANP, PCED1A, SKI, SAXO2, PASK, CCR6,
KAT6A, MAX, PLSCR4, IWS1, SYVN1, PTPRB, LPAR4, KIF3B, IL16, CD248, ZFP36L1, VMAC, FOXP3, TLL1, SULT1C3, UPF1, STRC, SLC22A4, LPCAT3, ANGPT2, NMNAT2, KLHL3, MAPKAPK3, CFAP206, XCR1,
ZP1, COMMD7, TREML1, ARRB1, ASAH2, FXN, TMA7, TMEM174, SP7, RHBDF2, SLC6A17, PRICKLE3, FBXL20, PHF10, ADA, SMPDL3B, RPRD2, TRARG1, OCLN, TRIR, H4C16, ZNF613, KRT6B, VASN, ANAPC13,
ALOX5AP, FOXC1, GPRC5C, MEAF6, C1orf21, SCN11A, FERRY3, RBM47, PLA2G2F, ANKRD52, PCDHGA5, PLA2G5, POU5F1, DYNLRB2, IL1R2, LCP1, TAS2R39, NFE2, TEK, SLCO4A1, CD200R1L, DAB1, APEX2, CIMAP1D, GJA5,
TPST2, CBLB, HNRNPU, LIMD1, TMC3, PLBD1, SYNRG, MYOD1, JMJD1C, JMJD6, E2F7, IAPP, HYAL3, TP63, SPTB, RABEP2, SYNDIG1L, INSM1, GID8, SF3A1, MYOG, SUSD6, RPP25L, SIKE1, UNC119B,
TBC1D7, CNPY1, C8A, MEX3D, TERT, SOWAHB, DTD2, TNFRSF1A, LAP3, PPP1R10, NRTN, SPRY1, LGR5, GLDN, SNRK, VGLL3, USP28, SPHKAP, LAMC1, TBX10, SAMD7, ASTN2, RAB4A, TCIM, IGLON5,
LATS2, CCL3L3, TMEM132A, WHRN, RBM15B, BANF2, CIRSR, MEI1, TATDN2, STOM, PAGR1, CD79A, STAP2, KCNK10, FKBP5, POU3F4, TBC1D2, SRRT, ITPRIPL2, LSMEM1, METAP1D, PPP1R15B, SOAT1, GRIN2C, SAP130,
ARFIP1, CBLN3, SRGAP2, CITED2, RANBP10, TMEM91, IL25, AMMECR1L, TGFB3, PTPN22, SLC35G1, DEPDC5, PRX, HAND1, LURAP1, CLEC16A, GORASP2, WRAP53, LTF, TMEM177, TNFRSF17, CNKSR3, SYNE1, JPH1, DVL3,
CNOT1, SAMD14, E2F2, VSIG4, XKR5, HSPA14, SLC35D1, GDNF, IL17RD, CALML5, STMN2, GPR137C, TAX1BP3, POMC, SCYL3, CNNM4, SNRNP27, CHD7, MAST2, NOTCH1, FUNDC2, SPHK2, RBM20, PIEZO2, RPS6KA1,
WSCD2, MPP7, ALS2, PNPLA3, FAAP20, PER2, TUBGCP4, AMELY, EIF2AK4, QPCT, BRD10, PIK3CA, GUCA1B, ZMAT5, KHNYN, TMEM145, BTG1, NUMB, NPC2, SPRR3, BUD13, LNX2, PCDHGA8, SOST, ZDHHC5,
RNF183, ARL11, CERCAM, FBXO46, ZNF316, TUBE1, NUP62, PLXNB2, LMX1B, TMC8, VKORC1, GP1BA, DDAH2, ARFGAP1, ZNF710, SIRT5, SEC14L2, GPN2, DTX2, ESCO2, PSMD10, TRMO, SLC35D4, ZNF219, GBP2,
CDH15, AMBRA1, ATP4A, NREP, MMP8, TMT1B, TUT7, SNAI1, PLK5, TMEM37, ALG3, RCOR2, PCDHGB6, ZBTB46, RASAL3, RPSA, ONECUT2, CLEC12B, PWWP2A, ZNF488, TBL1X, PLCH2, CD7, LPXN, MNAT1,
CORIN, RASSF2, TAS2R46, TRMT5, NFIA, GTF2E2, MYBPC1, ERLEC1, SLC16A4, TRPC4AP, ZDHHC6, MC3R, APOM, GLB1L2, CHGB, REX1BD, PTAFR, TDRD3, BSPRY, THAP2, RAB39A, SOX9, TMEM252, ASIC1, ITGB3BP,
PLA2G7, C12orf42, RETREG3, MPP3, PRDM16, TAX1BP1, LARP6, ART4, FAM227B, CCDC70, HERC3, A1CF, CPPED1, PYCR3, ZBTB42, FABP2, CHRND, KDM6A, SNED1, HHEX, ALKBH4, MAFB, CEP295NL, EIF2B4, SLC13A4,
TMEM120A, FOXH1, STYK1, STRA6, CRIP3, PTGIR, UBL7, NPL, OXSM, TIGD5, GABRA6, ASB11, NRN1L, SRRM4, XKR7, TRIM3, IL13, CYP2C8, LOC100130301, DCHS1, ARHGEF19, TRPM3, DUSP5, SHISA2, MDFIC,
ALG8, SERPINA6, FRS2, ITGB2, MSH4, POLD4, EFNB1, DOCK5, NFATC4, GSX2, MICALL1, SH3RF2, PCDHGB4, NUMA1, KRTAP13-2, ATL2, GTPBP1, RCE1, SIRT3, CD151, SVEP1, DSC3, GRB7, PXMP2, CBLN1,
MS4A3, PHLDB2, ROR2, CCDC33, CD6, SHTN1, TNPO3, NOBOX, CD2, SHANK2, C9orf78, RGL3, SIX2, MAPKAPK2, STK10, NCOA2, PFKFB1, TSPAN8, A2M, CELF4, ALPK2, TFB1M, KLRB1, YKT6, SUPT5H,
ZNF473, JARID2, PES1, SLAMF6, IGF2BP2, CDT1, SLC16A11, PMM2, JMJD8, PYGM, QRFP, RGS1, CPN1, FNBP1, ETV1, NRM, SNAI3, UBL5, MICALL2, MAD2L2, ACER2, LCORL, RAI2, ANKK1, OR1N2,
OTOG, EXPH5, ID3, RNF207, FAM107A, OLFML1, PIEZO1, KRT4, RBCK1, CCDC106, LRRD1, PARP6, NFIL3, CHCT1, APLP2, PLA2G2E, CREB3L4, LRRC39, CHIT1, CLDN1, SOSTDC1, MMP24, ZIC1, HYAL4, ATP4B,
CTF1, ACMSD, FCER1A, KIF23, RBMX, FCGR1A, ZFP42, TUSC2, E2F1, SMC3, PXDN, SFXN5, CIPC, PHYH, TP53I11, TTLL3, CREM, DDX5, GPR142, NDP, CCDC117, NEUROD1, COL2A1, ATG10, PHF3,
PAX6, NUMBL, BRPF1, BNIP5, RBFA, TIMM17B, H1-0, MCHR1, COX11, EPG5, GGH, PROC, ZNF23, MPIG6B, CD37, SUZ12, FAM219B, ESAM, EFNA1, SEPHS2, IGFBP2, ZWILCH, TMEM230, CFAP298, PCDHGC3,
FXYD1, GLMP, PPP1R13B, ODF2, FOXA2, PPIL4, B9D2, TAF3, FNDC10, ATXN7, GFM2, DNASE1L3, HIPK3, OR51S1, SLC7A8, TMEM245, RHOG, YIPF6, ADGRE1, ARAP1, AZGP1, SDR9C7, BTK, CCNK, PRSS23,
ZC3H8, GMIP, UTS2R, EZH2, NAAA, PDZK1IP1, ADGRA2, CSNK2B, PIM1, GSTK1, PRPF38B, TNFSF4, RIC1, C1RL, CDKN1B, BORCS7, HSPA12B, DHTKD1, PCP2, P2RX2, LRRC59, COMMD3, MTCH2, COL8A1, PPARD,
TMOD4, ACOT2, MYO1C, TIMP4, PTGIS, ST3GAL2, KYNU, NME3, ABHD16A, CARD6, SAA1, GNG13, TK1, TTLL5, CCNO, WDR76, ATP2A3, SUCNR1, GAL3ST3, CPNE3, DNAJC12, ADGRF3, PITPNM1, ANXA6, TMEM144,
BID, POU2F1, EDAR, CHERP, RELN, DACT1, CCPG1, TMEM266, YIPF4, DELE1, RBP1, THEM4, TPRKB, NT5C2, ADGRG7, ZDHHC18, MTHFD1L, RTEL1, SGMS2, PTPRR, PIGA, VAMP4, CCDC59, PPFIA1, NCOA3,
TAS2R1, MRC2, LOC100507656, SIK2, ZHX3, CEP76, MYBL2, TOLLIP, CDC42BPB, CASQ2, PTPRZ1, ANKDD1B, SLC4A1, NXPH3, DIDO1, GRID2, RDH11, HEY1, INPP5E, CXCR6, FOS, UBN2, RHEBL1, SLC9A5, ANKS6,
DGKD, STK17B, HSD17B2, IL24, ASPH, KNG1, ADGRG4, SPTA1, HLCS, AIFM3, SKIC3, ATXN7L1, HOMER3, ARHGAP26, ASIC5, PAXBP1, ENDOV, FOXP4, EFCAB11, DCBLD1, FTSJ1, UCMA, TBC1D22B, MMP23B, SLC1A6,
ATP1B2, STRN3, FAM107B, COL4A5, NOL10, JPH4, NUDT9, APOOL, KCNC1, CA4, MAP7D1, PCDHGA7, CAPN13, KCNT1, SMOX, ABLIM1, CDC42EP4, DPF3, BATF2, ZNF521, GCM1, LSM2, ZNF467, MAP4K1, LALBA,
CD300A, LHX1, LGI4, INTS12, PRCC, DNTT, SLC4A4, SHPK, RNF19B, GJD4, PACRGL, FETUB, ERBIN, DUSP9, DUSP10, GPC6, NKAIN1, COA5, LMBRD2, IGFBP5, PDE5A, FASTKD5, PCSK6, SLC24A5, ELOC,
CDKN1A, PCNX4, EPB41L1, SYNDIG1, PSEN2, CORO2B, ADRB2, ZNF790, SMARCD2, AAAS, SPINT1, PSPC1, SVIL, NCAPD3, CEP70, MTSS1, MTCL1, NUDT12, FBXL21P, GDF10, REC8, PLEKHO2, DIPK2A, C1QL2, CLDN17,
ZKSCAN3, ANKLE2, MANSC4, TRPC3, TAFA3, HBEGF, GSTM2, UBE2M, FAM53A, HIPK2, TEX261, KIT, SKAP1, KNDC1, FKBP7, SETD2, GPR63, PRKX, EMCN, GATA6, CRTAM, CNTF, TRPV4, COX6B2, HOXC13,
PUDP, SLC2A1, ETS1, SYNE2, FMOD, SLC9A3, PROK2, S100A9, F5, HSD17B14, SH3BP5, NOTCH3, ZNF282, LEP, C2orf80, CDC42BPA, PCDHGB7, POLE2, TBKBP1, DPEP1, TBC1D8, SLC1A3, CSRNP2, HEYL, RSPH6A,
KANK2, CAB39L, COX20, GGN, PSD2, ORMDL3, TTR, PCIF1, NUP107, UBALD2, XRN1, EPN3, CHN2, PDE1C, CCNI, RAPGEF3, PRKG1, PRRG1, KCTD14, KIF13B, C6orf141, MST1R, LCAT, CDK11A, GRM4,
SLC9B1, CALHM2, GRIA4, PLEKHF2, POU2F3, SOX14, TJP2, F9, SCN5A, CCND1, RNPC3, PLEKHD1, DNM3, SSU72, HAUS8, MID1IP1, CDK5RAP2, UTP6, STK11, CRHR1, METRNL, AGPAT2, PLPP6, LGALS3, OTUD7B,
METRN, KDM3A, SPATS2, CHD2, CUL3, PLCB4, PLCXD3, ACE, CCDC63, GALNT11, ZBTB24, KCNK7, TRIM25, DNMT3L, TSSC4, FIZ1, GRIK2, F13A1, CBFA2T3, HTRA1, RAB5B, SOWAHD, HIF3A, GHSR, CCDC182,
TEN1, CSDC2, SCO1, MRPS24, NRROS, ASB2, C16orf86, FSHB, SSNA1, NEUROD2, C1orf54, TNS4, APPL2, NKAP, KATNB1, KCNK13, DNAJC15, DOT1L, ITFG2, SYCE1, LAMB2, AGMO, NAALAD2, CCR3, BCL9L,
CDH26, ECM2, CDH22, SPMIP8, SCYL1, GAREM2, TSSK2, ARHGEF17, ZFP28, MCOLN1, PHF23, SLC35C1, BBS7, CXCL10, PIGC, ZMIZ1, CPM, ALDH1L2, PI16, SUN1, OSTN, PHACTR3, MELTF, ELOVL2, GREM1,
ITGB5, DAO, ASPN, SLC26A2, ARHGAP5, LOC100129520, BMP6, PM20D1, SMARCD1, SLC22A8, HIBCH, PICALM, CASTOR1, AGAP3, COX4I2, SLC20A2, FAF1, ABCA4, RCC1L, AGBL5, SPRY3, TBPL1, ARID5A, POU2AF2, SEPTIN6,
SMG1, ABL1, NIPAL4, FBXW8, AXL, CSRNP1, MRGPRX3, IFNE, ACAD8, YAP1, FREM1, ARFRP1, RDH5, CYP2U1, DUSP13B, ELK3, PCDHGB5, TAF1C, ZNF627, SERPINA1, TCN2, HOXA7, TFAP2B, LGR4, HR,
CYBB, GIT2, CDK5R2, GSKIP, MS4A5, TMEM109, PAQR6, TBPL2, PTCHD4, SSC5D, COL27A1, FZD4, CCDC126, ASGR1, SPRYD4, HPS4, SPATA21, IL6ST, ZFYVE19, KRT18, LHPP, DTNA, SYBU, METAP2, MRGPRF,
FAHD1, PHACTR2, RPAP2, ALKBH5, PDCD1LG2, RS1, WDR43, ZNF174, FSHR, TRPC5, PHLDA1, OAZ3, CILK1, FOLR1, FAM217A, PTCHD1, AQP4, SLC29A4, ABCG2, LIPN, HEY2, AOAH, GNMT, PHOX2A, ERGIC1,
RIBC2, PLCB3, CTSV, HSD17B12, DRP2, HILPDA, DMRT3, XRCC3, FOXO3, PHKB, GAMT, TRIML1, RAD51AP1, TPK1, CSHL1, TNFSF12, RNFT1, CFAP119, AP5B1, SCGB1A1, F2, NHERF1, ZNF641, GLIPR1L2, TMEM108,
PSMG3, CRYBA2, WIZ, TXNDC2, PRELP, NOTCH2, RHPN2, MAN2A2, IL6, BTBD16, CYP2C18, NNMT, TMEM69, ROMO1, COL5A3, SLAMF9, ARMH4, SHMT1, WFDC2, HELZ, MTSS2, OSM, ARHGAP31, KIF16B, CXorf65,
PP2D1, CLDN2, ELAVL3, LIFR, IQGAP3, MRPS21, RAB43, MIF4GD, CINP, CDIN1, SPINT2, COL9A3, SLC2A5, PLXDC1, PSD4, NRARP, MRPL55, CLDN8, PHC2, CGRRF1, XRCC6, FGD4, ASB14, FGD3, HERPUD2,
DDX17, PALM, TMCC3, LIN7A, CDK16, FZD9, ZBTB7C, EHD1, BTNL2, TOR1B, SPTLC1, LRMDA, CCL2, CRYBG2, HIC1, UBE2L6, ARHGEF5, CHAD, SLC2A10, USP36, BIRC5, CLEC11A, IRX6, MPV17, PLPPR1,
PDP2, CD9, CABP5, DNAJA4, AP3S2, LFNG, HTR5A, FKRP, G6PC2, REV1, PHACTR4, SPATA46, SPOP, C8orf76, ZNF474, NCKAP1L, MMP25, TSPEAR, EPHX1, ST6GALNAC2, VWA3B, CDH3, ROBO4, GSAP, PAFAH2,
PLEKHA4, IRF4, BCL2L2, ADRM1, SLC46A1, SLC26A11, PCF11, COXFA4L3, ATP6V0A2, ZNF687, EFEMP1, PGLS, OSGIN1, CLIC6, INPP4A, TNIP3, MAVS, GPR108, LXN, FIGNL1, ADGRG3, RPL18A, NLE1, ARHGEF6, SLC46A3,
MIA3, PAICS, ARHGEF37, PPM1D, CLCA1, PCMTD2, PLTP, BACC1, SNRNP200, NT5M, SMARCC2, WDR82, HHIPL2, RHOBTB3, BZW2, THYN1, BHLHE23, SOFU1, SLC25A20, TMEM44, F10, PTGER4, SLC39A12, SP2, DOK2,
TRMT9B, SLC12A3, HCN4, ZNG1A, ACKR1, CABP4, ITCH, CCL19, MYBPC3, HIVEP2, PCDHB1, LAMB3, AP1G2, PGPEP1, POPDC1, LUC7L3, VMA22, LYSET, NGFR, SCNN1B, C8B, POLR3GL, EFL1, POGK, SCAND1,
RDH12, RPS6KB2, LOXL2, HSD3B1, KIRREL3, TMEM243, UNK, GOSR1, SLC47A1, GYPC, SLC25A31, SLC19A1, EDNRB, AGFG2, GPR34, CA5B, ASB5, BCAT2, CFAP418, LOC102723545, KCNMB2, DCTPP1, REV3L, ABTB1, RNF34,
CYSLTR1, PINX1, MPEG1, OCA2, C3orf18

Low expression (126):
- FBXL2 (F-box and leucine rich repeat protein 2)
- PTP4A2 (protein tyrosine phosphatase 4A2)
- RTL1 (retrotransposon Gag like 1)
- FAM3C (FAM3 metabolism regulating signaling molecule C)
- PRDM4 (PR/SET domain 4)
- ANAPC7 (anaphase promoting complex subunit 7)
- NR0B1 (nuclear receptor subfamily 0 group B member 1)
- PRICKLE1 (prickle planar cell polarity protein 1)
- LYZL6 (lysozyme like 6)
- PBDC1 (polysaccharide biosynthesis domain containing 1)
- NUP205 (nucleoporin 205)
- ATG5 (autophagy related 5)
- PKMYT1 (protein kinase, membrane associated tyrosine/threonine 1)
- BANK1 (B cell scaffold protein with ankyrin repeats 1)
- RAD51B (RAD51 paralog B)
- CLSPN (claspin)
- PITHD1 (PITH domain containing 1)
- ASB4 (ankyrin repeat and SOCS box containing 4)
- FSCN1 (fascin actin-bundling protein 1)
- FAM228A (family with sequence similarity 228 member A)
- ZNRF4 (zinc and ring finger 4)
- CCL5 (C-C motif chemokine ligand 5)
- DPYSL5 (dihydropyrimidinase like 5)
- MOCS2 (molybdenum cofactor synthesis 2)
- AP1S1 (adaptor related protein complex 1 subunit sigma 1)
- FAM151B (family with sequence similarity 151 member B)
- CACNA1B (calcium voltage-gated channel subunit alpha1 B)
- DENR (density regulated re-initiation and release factor)
- CHMP1B (charged multivesicular body protein 1B)
- KANK1 (KN motif and ankyrin repeat domains 1)
- MTNAP1 (mitochondrial nucleoid associated protein 1)
- FARSA (phenylalanyl-tRNA synthetase subunit alpha)
- PRPS1L1 (phosphoribosyl pyrophosphate synthetase 1 like 1)
- COX19 (cytochrome c oxidase assembly factor COX19)
- FST (follistatin)
- BCR (BCR activator of RhoGEF and GTPase)
- RAD52 (RAD52 DNA repair protein)
- SMURF2 (SMAD specific E3 ubiquitin protein ligase 2)
- MAPKBP1 (mitogen-activated protein kinase binding protein 1)
- COA8 (cytochrome c oxidase assembly factor 8)
- COPG2 (coat protein complex I subunit gamma 2)
- BCL10 (BCL10 immune signaling adaptor)
- BCL2 (BCL2 apoptosis regulator)
- FBXW2 (F-box and WD repeat domain containing 2)
- INTS3 (integrator complex subunit 3)
- MID2 (midline 2)
- SEC31A (SEC31 homolog A, COPII component)
- RACK1 (receptor for activated C kinase 1)
- WRNIP1 (WRN helicase interacting protein 1)
- SECISBP2L (SECIS binding protein 2 like)
- TMEM41B (transmembrane protein 41B)
- PROKR2 (prokineticin receptor 2)
- SOX11 (SRY-box transcription factor 11)
- RGS17 (regulator of G protein signaling 17)
- STX12 (syntaxin 12)
- STK38 (serine/threonine kinase 38)
- PRIM1 (DNA primase subunit 1)
- TYR (tyrosinase)
- LMLN (leishmanolysin like peptidase)
- ERH (ERH mRNA splicing and mitosis factor)
- FCN1 (ficolin 1)
- GDF15 (growth differentiation factor 15)
- BCAS3 (BCAS3 microtubule associated cell migration factor)
- CCT6A (chaperonin containing TCP1 subunit 6A)
- GMNN (geminin DNA replication inhibitor)
- RAN (RAN, member RAS oncogene family)
- NUDT11 (nudix hydrolase 11)
- TCERG1L (transcription elongation regulator 1 like)
- GPSM3 (G protein signaling modulator 3)
- FAM174A (family with sequence similarity 174 member A)
- CRELD2 (CRELD disulfide isomerase 2)
- TOR1AIP2 (torsin 1A interacting protein 2)
- TM7SF3 (transmembrane 7 superfamily member 3)
- LRP12 (LDL receptor related protein 12)
- VAC14 (VAC14 component of PIKFYVE complex)
- AFF3 (ALF transcription elongation factor 3)
- NPB (neuropeptide B)
- CACYBP (calcyclin binding protein)
- EMC8 (ER membrane protein complex subunit 8)
- MRM3 (mitochondrial rRNA methyltransferase 3)
- ELFN2 (extracellular leucine rich repeat and fibronectin type III domain containing 2)
- RPS18 (ribosomal protein S18)
- THAP4 (THAP domain containing 4)
- CFAP20 (cilia and flagella associated protein 20)
- MED14 (mediator complex subunit 14)
- STAU2 (staufen double-stranded RNA binding protein 2)
- PCGF6 (polycomb group ring finger 6)
- ZNF773 (zinc finger protein 773)
- ALG5 (ALG5 dolichyl-phosphate beta-glucosyltransferase)
- BMPR2 (bone morphogenetic protein receptor type 2)
- SRSF1 (serine and arginine rich splicing factor 1)
- RPRD1A (regulation of nuclear pre-mRNA domain containing 1A)
- ZFYVE16 (zinc finger FYVE-type containing 16)
- HAO2 (hydroxyacid oxidase 2)
- HMMR (hyaluronan mediated motility receptor)
- TRAPPC4 (trafficking protein particle complex subunit 4)
- LIPH (lipase H)
- JAM3 (junctional adhesion molecule 3)
- USP14 (ubiquitin specific peptidase 14)
- CPSF2 (cleavage and polyadenylation specific factor 2)
- BRAP (BRCA1 associated protein)
- LIN7B (lin-7 cell polarity scaffold B)
- FAM171B (family with sequence similarity 171 member B)
- PMPCA (peptidase, mitochondrial processing subunit alpha)
- CSMD3 (CUB and Sushi multiple domains 3)
- CSTPP1 (centriolar satellite-associated tubulin polyglutamylase complex regulator 1)
- ZDHHC22 (zDHHC palmitoyltransferase 22)
- TMEM127 (transmembrane protein 127)
- SF3B1 (splicing factor 3b subunit 1)
- MAGOHB (mago homolog B, exon junction complex subunit)
- PPP6C (protein phosphatase 6 catalytic subunit)
- NUP160 (nucleoporin 160)
- TCF3 (transcription factor 3)
- RPL27A (ribosomal protein L27a)
- TGDS (TDP-glucose 4,6-dehydratase)
- BRD1 (bromodomain containing 1)
- ARMCX3 (armadillo repeat containing X-linked 3)
- GPR75 (G protein-coupled receptor 75)
- GBP3 (guanylate binding protein 3)
- NMT1 (N-myristoyltransferase 1)
- CHP1 (calcineurin like EF-hand protein 1)
- TAF15 (TATA-box binding protein associated factor 15)
- SAMD3 (sterile alpha motif domain containing 3)
- PNCK (pregnancy up-regulated nonubiquitous CaM kinase)
- SNTG1 (syntrophin gamma 1)
- SLIRP (SRA stem-loop interacting RNA binding protein)
